Relations of Homo sapiens RPS2P5 in curated interaction databases, through Pathway Commons

RPS2P5 interacts with TRIM25 (BioGRID) [PMID 29117863].